# apical ectodermal ridge pelvic fin bud

Organism: Danio rerio
Source: ZFIN single-gene phenotypes, by affected structure or process
Aspect: zebrafish anatomy

Apical ectodermal ridge that is part of the pelvic fin bud.

Genes whose perturbation gives this phenotype (1):
- tbx4 (T-box transcription factor 4): (absent) tbx4<mq6/mq6> ZDB-PUB-110316-23

Identifier: ZFA:0001385
Synonyms: apical ectodermal ridge pelvic fin buds
Parent terms: is a anatomical entity; is a apical ectodermal ridge; part of pelvic fin bud
